Disease: autosomal dominant polycystic kidney disease
Species: Xenopus tropicalis
Database: Alliance of Genome Resources disease annotations
Description: A polycystic kidney disease characterized by the presence of multiple cysts located in the kidney resulting from ciliopathy that disrupts the function of primary cilium, inherited in an autosomal dominant fashion.
Identifier: DOID:898
Synonyms: ADPKD; adult polycystic kidney disease; congenital biliary ectasias
Parent terms: is a autosomal dominant disease; is a polycystic kidney disease
Child terms with annotated genes: polycystic kidney disease 8 (1); polycystic kidney disease 6 (1); polycystic kidney disease 7 (1); polycystic kidney disease 1 (2); polycystic kidney disease 2 (2); polycystic kidney disease 3 (1)
Evidence codes: IEA electronic annotation

Associated genes (33):
- mmp9.2 (matrix metallopeptidase 9 gene 2): marker via orthology, IEA based on MMP9 (Hsa)
- mmp1 (matrix metallopeptidase 1): marker via orthology, IEA based on MMP1 (Hsa)
- pkhd1 (PKHD1 ciliary IPT domain containing fibrocystin/polyductin): implicated via orthology, IEA based on Pkhd1 (Rno)
- gfer (growth factor, augmenter of liver regeneration): implicated via orthology, IEA based on ERV1 (Sce)
- mtor (mechanistic target of rapamycin kinase): implicated via orthology, IEA based on MTOR (Hsa)
- cd14 (CD14 molecule): marker via orthology, IEA based on CD14 (Hsa)
- lrp2 (LDL receptor related protein 2): marker via orthology, IEA based on Lrp2 (Rno)
- flnc (filamin C): implicated via orthology, IEA based on flncb (Dre)
- kif28 (kinesin-like protein 28): implicated via orthology, IEA based on klp-6 (Cel)
- lats1 (large tumor suppressor kinase 1): implicated via orthology, IEA based on lats1 (Dre)
- dnaaf1 (dynein axonemal assembly factor 1): implicated via orthology, IEA based on dnaaf1 (Dre)
- pkd2 (polycystin 2, transient receptor potential cation channel): implicated via orthology, IEA based on PKD2 (Hsa), Pkd2 (Dme), Pkd2 (Mmu), pkd-2 (Cel), pkd2 (Dre); IEA based on PKD2 (Hsa)
- myc (MYC proto-oncogene, bHLH transcription factor): implicated via orthology, IEA based on Myc (Mmu)
- rps6kb1 (ribosomal protein S6 kinase B1): marker via orthology, IEA based on Rps6kb1 (Rno)
- stat6 (signal transducer and activator of transcription 6): marker via orthology, IEA based on STAT6 (Hsa)
- ift140 (intraflagellar transport 140): implicated via orthology, IEA based on IFT140 (Hsa)
- edn1 (endothelin 1): marker via orthology, IEA based on EDN1 (Hsa)
- bicc1 (BicC family RNA binding protein 1): implicated via orthology, IEA based on Bicc1 (Mmu)
- pitx2 (paired like homeodomain 2): marker via orthology, IEA based on Pitx2 (Rno)
- gpbar1 (G protein-coupled bile acid receptor 1): marker via orthology, IEA based on GPBAR1 (Hsa)
- pkd2l1 (polycystic kidney disease 2-like 1): implicated via orthology, IEA based on Pkd2 (Dme), pkd-2 (Cel)
- c9 (complement C9): marker via orthology, IEA based on C9 (Hsa)
- nphp3 (nephronophthisis 3 (adolescent)): implicated via orthology, IEA based on Nphp3 (Mmu)
- fos (FBJ murine osteosarcoma viral oncogene homolog): marker via orthology, IEA based on FOS (Hsa)
- cfb (complement factor B): marker via orthology, IEA based on CFB (Hsa)
- cdkn1a (cyclin-dependent kinase inhibitor 1A): marker via orthology, IEA based on CDKN1A (Hsa), Cdkn1a (Rno)
- pkd1 (polycystin 1, transient receptor potential channel interacting): implicated via orthology, IEA based on PKD1 (Hsa), pkd1a (Dre)
- ift88 (intraflagellar transport 88): implicated via orthology, IEA based on osm-5 (Cel)
- ptgds (prostaglandin D2 synthase): marker via orthology, IEA based on LCN2 (Hsa)
- lrp5 (LDL receptor related protein 5): implicated via orthology, IEA based on LRP5 (Hsa), Lrp5 (Rno)
- pkd1l2 (polycystin 1 like 2 (gene/pseudogene)): implicated via orthology, IEA based on lov-1 (Cel)
- pkd1l3 (polycystin 1 like 3, transient receptor potential channel interacting): implicated via orthology, IEA based on lov-1 (Cel)
- itga8 (integrin subunit alpha 8): marker via orthology, IEA based on ITGA8 (Hsa)

Further genes annotated to more specific terms (4):
alg5, dnajb11, ganab, nek8
